SNAPC5 (small nuclear RNA activating complex polypeptide 5)
Homo sapiens, ChEA3 tissue library, adipose

Content: genes co-expressed with the factor in samples of this tissue

Co-expressed genes (300):
MDP1, SMIM26, UCHL3, CHMP4A, ACOT6, POLR1H, MRPL36, TSTD3P, ZDHHC4, FTCDNL1, SERGEF, RP13-512J5.1, PSMD7, RP3-461F17.3, HOXB7, CWC15, POLDIP2, NUPR2, RP11-345F18.1, OVCA2, ZNF174, ZNF32, UBXN8, C10orf143, AP003419.11,
MRPS31, COX7B, CIMIP6, PRPF18, MRPL46, GPN1, AAMDC, RP11-108M9.5, RP11-453E17.3, GCSHP5, MT1DP, ACYP2, UGT2B4, MED4, TEN1, MISFA, NOL12, NUDT7, CKS1B, TMEM128, NINJ2, RP11-1221G12.2, ZNF57, VMA12, RBFA,
SMIM2, EOLA1, RP11-81A22.5, ZFAND2A, C6orf47, UBE2L3, RP11-113D6.10, OR7E14P, TMEM265, ABHD16A, RP11-322E11.6, CALHM6, RP11-763B22.3, ANG, IMMP1L, ZCCHC17, DCP1A, EMG1, ERVK3-1, MRPS9, RP11-369J21.13, COX16, MS4A15, XXBAC-BPG181B23.6, SLC30A5,
RPL23AP1, ERLEC1P1, AC010547.9, ZNF550, BRI3BP, RP11-65B7.2, HSPA14, MT1X, SMIM10L2A, MIPEPP3, AC131097.4, RP11-111F5.5, KDM8, AC090958.5, LAP3, CH17-270A2.2, PINK1, RP11-15H20.8, TDH, GABARAP, RP11-392E22.9, TMEM191B, TMEM238L, INTS12, SMIM10L2B,
RP11-204M4.2, ACMSD, RP11-407P15.1, SYNJ2BP-COX16, PPP1R2, MCMDC2, SNF8, NBDY, GPR61, COX20, RP11-27I1.4, PGBD4P3, PTCHD3P1, CCDC192, LY6D, TCP10L, ERVMER34-1, RPL7P42, RP11-119J18.1, LRRC7, RP1-302G2.5, AK1, EXO5, TPTE2P5, VPS11,
PDXDC2P, RP11-402G3.5, TNF, RP11-505K9.4, RP11-104G3.2, FAM187B2P, WASHC2FP, LSM1, SRP54-AS1, FAM238A, ZNF705A, AKR1C8, RP11-213G2.1, RAMAC, PAIP2, UPK1A, AC144568.4, HMGB1P35, NDUFV2P1, NUP210P3, GUCY2C, RP11-392E22.5, IFITM4P, RNASE4, HSFY2,
RFPL3S, DEFB109D, LILRA4, OR8T1P, HCAR3, CENPBD1P, AC016582.2, RPS21P4, RP11-303G3.6, CTXN2, ZNF410, RP11-756A22.7, RP11-382B18.5, EOLA2, BBOF1, CATSPERZ, ACSM4, HCG22, GLUD1P6, FAM3D, KCNK4, ZCCHC12, SNUPN, MRPL42P4, CA7,
FAM25A, RP11-1223D19.1, AC005779.2, PARP4P3, RP11-425L10.1, ALPI, AC073464.7, GRM5, RPL23AP53, RP11-77K12.5, CALML3, INHCAP, RP11-248C1.3, UGT2B17, C3orf85, CTD-2285G11.1, KRTAP5-2, SLC39A12, CTD-2313N18.7, AC004381.8, PPP1R2P1, RFPL1, ACSM5P1, ATE1OSP, CEACAM20,
DASS-23B5.1, RPL23AP2, SIGLEC22P, RP11-23J9.6, CPLX3, RP11-834C11.7, RP11-84A14.6, RP11-193F5.4, CHRM1, CLCA4, RP11-586K12.13, GCSHP3, RP11-343C2.7, DEFB109B, RP11-672F9.1, NBPF5P, RP11-340E6.1, LGALS9DP, ANTXRLP1, SFTA2, RP11-403P17.5, DEFA6, RP11-113K21.3, RP11-403I13.9, RP11-157L3.6,
RAB3A, GLUD1P2, RP11-343C2.9, CTC-295J13.3, CYP4A26P, ENPP7P3, RP11-506K19.1, RP11-74C1.2, RPL23AP74, BRINP3, RP11-123K3.4, C16orf46, SPINK7, ZNF705EP, RP11-404P21.9, AF001550.9, RP11-815J4.6, SI, CTD-2547E10.6, ANKRD62P1, PTMAP4, TRGV3, DPPA2P4, ALPP, RNASE7,
RP11-195F19.5, ALX3, RP11-795F19.5, RP4-614O4.11, HNRNPA1P7, FSTL5, MRPL35P3, SCAMP1, SNX18P26, CLVS2, RP11-15B24.3, XX-FW81066F1.2, RP11-64D22.5, RP11-456N14.6, RIOX1, CR848007.2, TRIM31, CYP4F60P, GIMD1, RP3-465N24.5, RP5-937E21.8, NUS1P2, APOA4, AC007228.8, PFN1P4,
OR3A3, RP1-37E16.12, PDE4DIPP4, CEP164P1, RPSAP41, DEFB109A, SPDYE18, RP11-262H14.11, UBE2L2, ENPP7P4, AC025263.3, LA16C-60H5.7, FAM25BP, NBEAP3, CIBAR1, PFN1P3, DUXAP8, RP11-474N8.9, RP11-113C12.4, RP11-403I13.4, SERTM2, KCNJ4, CCL27, DDN, MRPS31P4
